negative regulation of hematopoietic stem cell proliferation (GO:1902034)
Homo sapiens, miEAA, GO Annotations mature

microRNAs (2):
- hsa-miR-221-3p
- hsa-miR-222-3p
